GO term: long-chain fatty acid biosynthetic process
Species: Bos taurus
Database: Gene Ontology annotations
Description: The chemical reactions and pathways resulting in the formation of a long-chain fatty acid. A long-chain fatty acid has an aliphatic tail containing 13 to 22 carbons.
Identifier: GO:0042759
Synonyms: long-chain fatty acid anabolism; long-chain fatty acid biosynthesis; long-chain fatty acid formation; long-chain fatty acid synthesis
Parent terms: is a long-chain fatty acid metabolic process; is a fatty acid biosynthetic process
Child terms with annotated genes: hepoxilin biosynthetic process (6); leukotriene A4 biosynthetic process (1); lipoxin A4 biosynthetic process (2)
Aspect: biological process
Evidence codes: IBA biological aspect of ancestor; IEA electronic annotation; ISS sequence or structural similarity

Genes annotated directly (5):
- ACSBG1 (acyl-CoA synthetase bubblegum family member 1): involved in, IBA
- ELOVL5 (ELOVL fatty acid elongase 5): involved in, ISS
- ELOVL6 (ELOVL fatty acid elongase 6): involved in, IEA
- LTC4S (leukotriene C4 synthase): involved in, IEA; ISS
- PLP1 (proteolipid protein 1): involved in, ISS

Further genes annotated to more specific terms (8):
- ALOXE3 (arachidonate lipoxygenase 3)
- LOC281806 (glutathione S-transferase pi 1)
- ALOX15 (arachidonate 15-lipoxygenase)
- ALOX15B (arachidonate 15-lipoxygenase type B)
- LOC327709 (glutathione S-transferase M1)
- LOC783879 (glutathione S-transferase mu 1)
- ALOX5 (arachidonate 5-lipoxygenase)
- ALOX12B (arachidonate 12-lipoxygenase, 12R type)
